# PMC4480196 F2

Organism: Homo sapiens
Source: Enrichr library PFOCR Pathways 2023
Set type: genes read from a pathway figure of a published paper
Resource: https://pfocr.wikipathways.org/

Genes (9):
RHEB, AKT1, TSC1, MLST8, TSC2, HIF1A, MTOR, PTEN, RICTOR

Study: PMC4480196
